Organism: Pseudomonas aeruginosa PAO1
Source: Gene Ontology annotations
Aspect: molecular function
Evidence codes: IEA electronic annotation

Genes annotated directly (1):
- cysG (siroheme synthase): enables, IEA

GO term: precorrin-2 dehydrogenase activity
Catalysis of the reaction: NAD+ + precorrin-2 = 2 H+ + NADH + sirohydrochlorin.
Identifier: GO:0043115
Synonyms: 1,3-dimethyluroporphyrinogen III dehydrogenase activity; dihydrosirohydrochlorin dehydrogenase activity
Parent terms: is a oxidoreductase activity, acting on the CH-CH group of donors, NAD or NADP as acceptor
